LINC02240
Homo sapiens, Enrichr library lncHUB lncRNA Co-Expression

Set type: genes whose expression correlates most with the named gene across public RNA-seq samples
Resource: https://amp.pharm.mssm.edu/lnchub/

Genes (100):
SYT3, GLIS1, ANXA5, IRX6, GPR143, UAP1L1, GNG11, PLA2G4C, BMX, DEXI, CCDC13, CATSPERG, GPNMB, ITPK1, LGMN, SLC24A5, ANGPTL2, CTSK, SPMIP1, UROS, SLC19A3, SULT1C2, LAMP5, SLC66A1LP, NAGLU,
MIMS1, VEGFB, GPAT4, AGPAT3, CHRNA1, SHISAL2A, FNIP2, RDH8, QPRT, PRDM9, PNLIPRP3, SPSB1, CNPPD1, CR1L, SLC35F6, ASAH1, MSC, VAT1, CAPN3, GYG2, LHCGR, GPR137B, ESYT1, PNMA6A, RAB42,
RENBP, ZC3H11D, CPVL, SLC10A2, GDA, FAM9C, CLCN7, RHOQ, CNTN6, SUGCT, HS3ST2, FGF16, SLC38A6, FCAMR, MAP7D3, OR4C3, TMED6, NMRK2, SNCA, MAP1LC3C, TSPAN10, CEMP1, SEPHS2, ABCB5, TRPM7,
ACP5, POLR2E, FN3K, C21orf91, MYF5, ADGRB1, LYSET, GNPDA1, TRIM63, AMDHD2, HAGHL, F10, ANGPTL5, TAS2R1, OR4X2, RAB3IL1, AQP7, TTC7B, GULP1, HRK, DIP2C, HHATL, DUSP3, SLC7A7, LOXL4
